Organism: Gallus gallus
Source: Gene Ontology annotations
Aspect: molecular function
Evidence codes: IBA biological aspect of ancestor

Genes annotated directly (1):
- FTSJ1 (FtsJ RNA methyltransferase homolog 1 (E. coli)): enables, IBA

GO term: tRNA (guanosine(34)-2'-O-ribose)-methyltransferase activity
Catalysis of the reaction: guanosine(34) in tRNA + S-adenosyl-L-methionine = 2'-O-methylguanosine(34) in tRNA + H+ + S-adenosyl-L-homocysteine.
Identifier: GO:0106340
Synonyms: tRNA (guanosine(34)-2'-O)-methyltransferase activity
Parent terms: is a tRNA (guanine) methyltransferase activity
